Set: alditol metabolic process
Species: Homo sapiens
Database: Harmonizome dataset GO Biological Process Annotations 2015
Description: The chemical reactions and pathways involving alditols, any polyhydric alcohol derived from the acyclic form of a monosaccharide by reduction of its aldehyde or keto group to an alcoholic group. (Gene Ontology, GO_0019400)
Link: http://amigo.geneontology.org/amigo/term/GO:0019400
Set type: biological process

Genes (23):
- GDPD4 (glycerophosphodiester phosphodiesterase domain containing 4)
- GOT1 (glutamic-oxaloacetic transaminase 1)
- MOGAT3 (monoacylglycerol O-acyltransferase 3)
- COQ3 (coenzyme Q3, methyltransferase)
- GPD2 (glycerol-3-phosphate dehydrogenase 2)
- PCK1 (phosphoenolpyruvate carboxykinase 1)
- GK (glycerol kinase)
- GALK1 (galactokinase 1)
- GDPD1 (glycerophosphodiester phosphodiesterase domain containing 1)
- LEP (leptin)
- MOGAT2 (monoacylglycerol O-acyltransferase 2)
- GDE1 (glycerophosphodiester phosphodiesterase 1)
- GK5 (glycerol kinase 5)
- TKFC (triokinase and FMN cyclase)
- GDPD2 (glycerophosphodiester phosphodiesterase domain containing 2)
- DGAT2 (diacylglycerol O-acyltransferase 2)
- COQ2 (coenzyme Q2, polyprenyltransferase)
- ANGPTL3 (angiopoietin like 3)
- GK2 (glycerol kinase 2)
- GDPD5 (glycerophosphodiester phosphodiesterase domain containing 5)
- GDPD3 (glycerophosphodiester phosphodiesterase domain containing 3)
- MOGAT1 (monoacylglycerol O-acyltransferase 1)
- SORD (sorbitol dehydrogenase)
